Organism: Homo sapiens
Source: Harmonizome dataset HPO Gene-Disease Associations
Set type: phenotype
Association: gene-phenotype associations by mapping disease genes to disease phenotypes
Measurement: association by data aggregation

Genes (125):
- PNPLA2 (patatin like domain 2, triacylglycerol lipase)
- SC5D (sterol-C5-desaturase)
- CTNS (cystinosin, lysosomal cystine transporter)
- LMNA (lamin A/C)
- ETFA (electron transfer flavoprotein subunit alpha)
- PEX19 (peroxisomal biogenesis factor 19)
- GTF2I (general transcription factor IIi)
- CPT1A (carnitine palmitoyltransferase 1A)
- APOA5 (apolipoprotein A5)
- AGPAT2 (1-acylglycerol-3-phosphate O-acyltransferase 2)
- SLC25A13 (solute carrier family 25 member 13)
- PMM2 (phosphomannomutase 2)
- STXBP2 (syntaxin binding protein 2)
- ABCD1 (ATP binding cassette subfamily D member 1)
- ABCA1 (ATP binding cassette subfamily A member 1)
- RFC2 (replication factor C subunit 2)
- KCNJ1 (potassium inwardly rectifying channel subfamily J member 1)
- JAG1 (jagged canonical Notch ligand 1)
- UNC13D (unc-13 homolog D)
- DHCR7 (7-dehydrocholesterol reductase)
- SMPD1 (sphingomyelin phosphodiesterase 1)
- PSMB8 (proteasome 20S subunit beta 8)
- CPT2 (carnitine palmitoyltransferase 2)
- ELN (elastin)
- MCOLN1 (mucolipin TRP cation channel 1)
- GK (glycerol kinase)
- MTTP (microsomal triglyceride transfer protein)
- MT-TE (mitochondrially encoded tRNA glutamic acid)
- GBA1 (glucosylceramidase beta 1)
- HSD3B7 (hydroxy-delta-5-steroid dehydrogenase, 3 beta- and steroid delta-isomerase 7)
- NPHS2 (NPHS2 stomatin family member, podocin)
- MYO5A (myosin VA)
- EBP (EBP cholestenol delta-isomerase)
- NPC1 (NPC intracellular cholesterol transporter 1)
- LIMK1 (LIM domain kinase 1)
- PEX5 (peroxisomal biogenesis factor 5)
- DCAF17 (DDB1 and CUL4 associated factor 17)
- SLC37A4 (solute carrier family 37 member 4)
- TBL2 (transducin beta like 2)
- XIAP (X-linked inhibitor of apoptosis)
- G6PC1 (glucose-6-phosphatase catalytic subunit 1)
- ACADM (acyl-CoA dehydrogenase medium chain)
- PCSK9 (proprotein convertase subtilisin/kexin type 9)
- HMGCL (3-hydroxy-3-methylglutaryl-CoA lyase)
- AGL (amylo-alpha-1,6-glucosidase and 4-alpha-glucanotransferase)
- UBR1 (ubiquitin protein ligase E3 component n-recognin 1)
- ZMPSTE24 (zinc metallopeptidase STE24)
- NPHS1 (NPHS1 adhesion molecule, nephrin)
- AKT2 (AKT serine/threonine kinase 2)
- SLC12A1 (solute carrier family 12 member 1)
- PLIN1 (perilipin 1)
- PEX16 (peroxisomal biogenesis factor 16)
- PPARG (peroxisome proliferator activated receptor gamma)
- APOC2 (apolipoprotein C2)
- HEXA (hexosaminidase subunit alpha)
- RAB27A (RAB27A, member RAS oncogene family)
- APOB (apolipoprotein B)
- LPL (lipoprotein lipase)
- NSDHL (NAD(P) dependent 3-beta-hydroxysteroid dehydrogenase NSDHL)
- BAZ1B (bromodomain adjacent to zinc finger domain 1B)
- POLD1 (DNA polymerase delta 1, catalytic subunit)
- CCT5 (chaperonin containing TCP1 subunit 5)
- CAV1 (caveolin 1)
- LCAT (lecithin-cholesterol acyltransferase)
- PRF1 (perforin 1)
- LIPE (lipase E, hormone sensitive type)
- PANK2 (pantothenate kinase 2)
- PPP1R3A (protein phosphatase 1 regulatory subunit 3A)
- ANGPTL3 (angiopoietin like 3)
- PSAP (prosaposin)
- GHR (growth hormone receptor)
- ACTN4 (actinin alpha 4)
- HEXB (hexosaminidase subunit beta)
- APOA1 (apolipoprotein A1)
- PHKA2 (phosphorylase kinase regulatory subunit alpha 2)
- CIDEC (cell death inducing DFFA like effector c)
- LBR (lamin B receptor)
- ABCG5 (ATP binding cassette subfamily G member 5)
- PEX7 (peroxisomal biogenesis factor 7)
- ETFB (electron transfer flavoprotein subunit beta)
- DGAT1 (diacylglycerol O-acyltransferase 1)
- HADHA (hydroxyacyl-CoA dehydrogenase trifunctional multienzyme complex subunit alpha)
- PHKG2 (phosphorylase kinase catalytic subunit gamma 2)
- GLA (galactosidase alpha)
- MT-TK (mitochondrially encoded tRNA lysine)
- APTX (aprataxin)
- TFG (trafficking from ER to golgi regulator)
- FECH (ferrochelatase)
- NPC2 (NPC intracellular cholesterol transporter 2)
- APOC3 (apolipoprotein C3)
- ACAD8 (acyl-CoA dehydrogenase family member 8)
- GTF2IRD1 (GTF2I repeat domain containing 1)
- APOE (apolipoprotein E)
- OCRL (OCRL inositol polyphosphate-5-phosphatase)
- ALMS1 (ALMS1 centrosome and basal body associated protein)
- CLIP2 (CAP-Gly domain containing linker protein 2)
- TTPA (alpha tocopherol transfer protein)
- BSCL2 (BSCL2 lipid droplet biogenesis associated, seipin)
- PEX12 (peroxisomal biogenesis factor 12)
- SAR1B (secretion associated Ras related GTPase 1B)
- AR (androgen receptor)
- STX11 (syntaxin 11)
- PEX1 (peroxisomal biogenesis factor 1)
- GNPTG (N-acetylglucosamine-1-phosphate transferase subunit gamma)
- CYP27A1 (cytochrome P450 family 27 subfamily A member 1)
- ACADVL (acyl-CoA dehydrogenase very long chain)
- FOS (Fos proto-oncogene, AP-1 transcription factor subunit)
- FLII (FLII actin remodeling protein)
- RAI1 (retinoic acid induced 1)
- LDLRAP1 (low density lipoprotein receptor adaptor protein 1)
- ETFDH (electron transfer flavoprotein dehydrogenase)
- ABCG8 (ATP binding cassette subfamily G member 8)
- GNPTAB (N-acetylglucosamine-1-phosphate transferase subunits alpha and beta)
- FBN1 (fibrillin 1)
- DHCR24 (24-dehydrocholesterol reductase)
- CAVIN1 (caveolae associated protein 1)
- DYRK1B (dual specificity tyrosine phosphorylation regulated kinase 1B)
- MT-TL1 (mitochondrially encoded tRNA leucine 1 (UUA/G))
- HMBS (hydroxymethylbilane synthase)
- CETP (cholesteryl ester transfer protein)
- LIPA (lipase A, lysosomal acid type)
- PEX2 (peroxisomal biogenesis factor 2)
- PHYH (phytanoyl-CoA 2-hydroxylase)
- GM2A (ganglioside GM2 activator)
- SLC39A4 (solute carrier family 39 member 4)

Set: abnormality of lipid metabolism
Link: http://compbio.charite.de/hpoweb/showterm?id=HP:0003119
